histone
Homo sapiens, Harmonizome dataset GeneRIF Biological Term Annotations

Set type: biological term
Association: gene-biological term associations from literature-supported statements describing functions of genes
Measurement: association by literature curation

Genes (917):
ZAP70, NCOA2, ATF2, TARDBP, H3C11, H2AX, ASF1A, MIR192, MDM4, BCL2L11, FBXO22, TCF3, ALAS2, SPTY2D1, PKM, POU5F1, NFKB1, PRKCQ, NF1, TNF, ALDH2, ANO1, CLNS1A, NCOA6, MKI67,
H1-2, CUL4A, RPS6KA5, DCC, CDYL, TERT, EDN1, LOX, CHD5, HDAC9, BMF, CREBBP, BRD4, GATA3, FFAR3, PIH1D1, PLAT, TTLL12, ALOX5, ESR1, SUN1, DFFB, PHF8, RBBP5, BCL9,
MMP2, MIR126, PDK4, PRDX4, NELFCD, PZP2P, BAZ1A, H4C16, CENPW, USP22, CIITA, TRIM22, TBX2, PDX1, EREG, HNF1A, MYCN, MIR373, PARP2, CDK5, BCL2, MIR29B2, KAT5, EP300, H3-3A,
UTP3, CITED2, CENPC, MIF, PSMC3, MIR93, PPM1D, CYBB, EOMES, THBS1, SLC19A1, CASR, SINHCAF, DUSP6, MIR21, H2BC6, CD24, BRCA1, PEX6, KMT2B, LDHB, MIR212, MLLT3, ASH1L, XRCC6,
CCND1, FSTL1, RASSF1, RELN, H3C2, NFE2L2, CTNNB1, MMP1, GSK3B, TET2, KDM4B, PPA1, GABPA, ITCH, HIC2, PREX1, IRAK1, KDM4C, PRKCB, TNFSF10, NSD1, CHD3, NFIL3, PRKAB1, BMP4,
PKN1, H2BC7, POU2F2, TRIM29, NCBP1, VSNL1, CHEK1, TRIM28, SOCS1, IL13, TLE5, MAGEA9, WDR5, H2AJ, B3GALT5, ATAD2, TERC, IL6, CASP8AP2, DUSP4, RUBCNL, SFRP1, TPPP, MBD1, PRL,
RBX1, MMP7, HIRA, TFPI2, PAF1, CREM, HBG1, RARA, CLGN, MDC1, MTAP, SOD3, DOT1L, IL33, CENPB, GADD45A, ING2, MIR375, KAT7, CDC42BPA, COL1A2, ERBB2, TAF5L, MYO5B, WIF1,
HLA-DRA, STX1A, CACUL1, THRB, CD14, USP49, TP73, CDK11A, MIR101-1, JAK2, IDH2, H2BC12, GATA6, SETD1A, MSH6, BDNF, SDHB, MCL1, RBP5, KDM4E, IFNA1, COL2A1, KLF10, SLBP, PAEP,
SMAD7, DNAJB6, DES, PCNA, TP53BP1, PIAS4, ASF1B, MTA2, FOXO6, SETD1B, CD70, EXO1, CSNK2A1, PLAAT3, CYP46A1, SMARCB1, MPHOSPH8, NANOG, SAFB, ORC1, HAT1, CHAF1B, WT1, SUPT16H, RIOX2,
CENPA, PRKAA2, MEN1, H4C14, DAPK2, KLF5, STAT6, ARID1A, PADI2, CENPM, KDM3A, YY1, LRWD1, RAD51, APP, SIRT6, LALBA, IL13RA2, IDH1, CHRNE, KDM5A, EIF5A, TSPYL2, WNK4, FYN,
GCM1, RET, TAF12, NAT10, KDM5D, ANP32B, NFATC3, PPM1G, ARID4A, CHD8, H3C14, HOTAIR, KDM1A, PRDM5, ST8SIA1, RNF8, CITED4, FOXP3, TGFBR2, RASSF2, RORA, ELL, ESCO1, MEF2D, CD8B,
ALOX15, ZBTB16, SOX2, NR3C1, FGFR2, MIR1-2, HDAC7, RECK, TSPY1, KAT2A, TLR2, ADIPOQ, NEDD8, CEBPA, BCAS3, TGM1, MTA1, HBB, RPS6KB1, TLR9, ASNS, SRRT, CDKN1A, LSM4, ATG7,
BANP, PTPN6, BIRC5, HDLBP, AICDA, NSD2, VRK1, THAP7, COMT, CPSF2, PICALM, MDM2, STAT3, EGLN1, CHD1, KL, RAG1, RELA, DSG1, ZMYND8, NOS2, MME, CTR9, ROS1, CCL22,
EGFR, AURKA, SPIN1, MEF2B, BRAF, SUMO1, KRAS, KRT18, ZNF148, LAT, FASLG, MIR19A, FH, MIER1, DNMT3B, ACLY, MCPH1, BAX, REST, PHB2, GH1, HOXA10, SDHA, RND3, BUB1,
BZW1, ALB, SGO1, IL32, MYC, CDT1, MSL1, BRD8, SFRP2, EHMT2, PIK3CA, PRAME, BTG3, KMT2C, PADI4, SMYD3, KMT2D, ATRX, CFLAR, KMT5A, MSL3, NR5A2, SETDB1, IFNB1, RCOR1,
ERCC6, AQP5, NEUROD1, IRF8, TRIM33, NPM2, KAT6B, SCML2, SIRT2, BAK1, DAXX, TNFSF9, SPI1, VTRNA2-1, CBX3, MUC6, EMD, NCBP2, SMYD2, AURKB, DAPK1, MYSM1, RNF2, H1-1, ZNF473,
CASP2, CXCL8, NFYC, TRH, RAD50, JMJD1C, SERPINA1, TAF1, XCL1, KMT2A, ESRRA, MGMT, CYP27B1, BCOR, VEGFA, MICA, CDH1, SHC1, FUS, RBM15, HJURP, RUVBL2, APLF, DDB2, ALPI,
MIF4GD, C6orf89, SP3, RUNX3, NKX3-1, ODC1, PYGO2, H2BC8, IKZF3, H2BC21, TAF6, BCL6, CHRM1, MTOR, CXADR, GNAI2, CSK, KCNQ1OT1, AKT2, NOS3, IRF9, CDK5R1, H1-4, CCNB1, ELP3,
PAK1, MYB, CBX4, TRIM16, MBD2, IL24, CTCF, AFP, CADM3, DNMT3L, SYN1, IGFBP1, CCR4, SNAI1, PPARG, HOXA1, DKK1, DR1, MUC5AC, CDK9, PTTG1, RAP1GAP, TAF7, DYRK1A, MAPK14,
MECP2, CDKN1C, PTGER2, PTGS1, SLC2A5, CDK2, PCGF6, HDAC8, IL5, GFI1, HSF1, NFYB, MIR29B1, MACROH2A2, ATF7IP, SRP72, DNMT3A, GSTP1, AR, CCL2, SMARCA5, CEBPB, PTGS2, ATM, DHCR24,
IL1B, UPF1, HTT, WDHD1, HSD11B2, TAF4B, BRD2, CXCL10, KDM4A, CCL26, PEA15, CPSF3, MACROH2A1, CHUK, MYBL2, ANP32A, PLAGL1, MORF4L1, L3MBTL1, KAT2B, PIN1, PCSK6, SLC5A5, KAT8, PROM1,
TCEA1, XRCC6P2, CAT, SP7, CD44, GZMB, LSM10, VCP, KAT6A, PRMT1, CASP8, LHCGR, SETD2, SUPT6H, ATXN7, PRMT5, DNMT1, NELFB, TH, PCGF2, NOTCH1, SMARCA4, BCL11B, RNF20, H3-4,
HDAC1, HDAC3, RAD17, DDX17, FXN, CD8A, RPS6KA2, GJA1, CDK7, RIOX1, RELB, FGF19, EFEMP1, PTP4A3, ABCB1, PYGO1, CENPF, USP16, KDM5B, ZFPM1, PHF1, NPM3, CSAG2, PTEN, RCC1,
HIF1A, HELLS, CRB2, RUNX1T1, H1-5, AXL, RUVBL1, CDK8, SS18, PRF1, SIK3, MMP9, CDKN2A, CYP7A1, ERRFI1, HERC2, H2AC18, CDKN2B, CD40, RNF168, SOS1, TAF9, VAMP7, RASL10A, HLA-G,
IL20, TNP2, IPO13, ZNF350, MAGEA11, SETMAR, PAGR1, EHMT1, H3C15, ITGAM, MEF2A, ETS1, MIR16-1, PPP4C, IRAK2, TADA3, H2AZ1, SRCAP, NCOR1, NELFE, DPF2, IL23A, FGF2, CUL4B, F3,
STUB1, NEWENTRY, NBN, NFKB2, DGKQ, IGF2, PAXIP1, PRSS21, SIN3A, KDM2A, CCAR2, H2BC11, PHB1, MET, SAP130, FLT3, TAP1, CYP24A1, MUC2, SIN3B, DDX53, H1-3, SFMBT1, SMAD3, FOXO3,
CSTB, EMSY, BBC3, EP400, MSL2, BRMS1, H2BC4, MIR206, SSRP1, MAGEA2, CDKN1B, CLOCK, RB1, UBTF, SERPINB5, SRP68, AGT, ACTG1, PBRM1, UHRF1, FOXO1, CFTR, EZH2, WDR82, MIR15A,
RAN, HS3ST3B1, H2BC26, STK11, HR, CXXC1, MIR1260B, TGFB1, POU2F1, MIR146A, RNF40, USF1, SENP1, H1-10, CBX1, HDAC6, LAMP1, SLC11A1, PRDM9, SALL4, SLC25A1, AGTR1, CDK1, MEF2C, SLC2A4,
SKI, NR1H4, MRTFA, DHFR, ASH2L, DLEC1, ETV6, TRRAP, TIMP3, SMARCC1, PCSK9, CBX5, PRMT6, ZNF274, HASPIN, L3MBTL2, HSP90AA1, NPM1, PSMC5, NASP, H3C1, TFF1, BMI1, ATR, BRPF1,
EIF3E, ZNF217, HLCS, H2AC20, EIF2AK2, SKIL, SMURF2, SIRT1, GATA4, PRKCD, PTPA, DUSP1, PRKDC, RBBP7, RAD23B, HDAC4, FOS, CASP10, PTMA, FOXA1, DDB1, MECOM, ERI1, FLI1, CAMP,
SUV39H1, HDAC10, DPF3, JUND, EGR1, CFL1, NPAT, CXCR4, KDM2B, BTAF1, GSN, PML, HNRNPU, HMGA2, PRDM2, CASP1, DTX3L, BACH2, BASP1, DDX5, SPEN, PPARGC1A, GON4L, CREB1, ING1,
TGFBR1, PRDX1, MICB, DTL, MAPK8, HNRNPA2B1, HCFC1, STAR, E2F1, ZMYND11, SOD2, HMG20B, CTBP1, NR4A1, SOX11, FOXA2, NDRG1, AKT1, IL10, CENPT, BTG2, NCOR2, CCNT1, HAMP, IFNG,
PAG1, CYP19A1, HINFP, KDM6B, TOP2B, H3-3B, NFATC1, USP7, TWIST1, MUC4, FMR1, H3C6, HRAS, KDM5C, KDM6A, PKN2, MAP3K8, KDM3B, KLF14, KDM7A, JADE1, HIPK2, HDAC5, THBD, CHD4,
HOXC6, WBP2, MAP3K14, JMJD6, TOPORS, AFF1, TNFRSF9, BRDT, NELFA, MLLT10, SP1, NR2E1, HIC1, STAT1, BANF1, IL2, NR0B2, LSM11, RFC1, ELP1, BARD1, LMO2, TET1, SMAD4, MARK3,
PPP1CA, NSD3, HMGN2, TPM1, CHAF1A, HDAC2, RNF148, HES1, CST6, RARB, KDM4D, PHF19, H4C1, CYP2E1, MARK2, ADAM19, PITX2, H2BC10, ZPR1, RHOB, POLR2A, CARM1, VDR, AIRE, PELP1,
CD7, TLR4, SUZ12, JUN, TDRD3, IGF1R, TRAF6, FSHMD1A, SDC1, SET, HNF4A, IFI16, SIK2, HPGD, PARP1, ZNF711, NTHL1, RUNX2, KMT5C, BRD1, GRK3, ULBP2, SETD7, DBET, RBBP4,
DEK, H3C7, MUC5B, MAPT, FGF21, HPSE, IL12B, PGR, TP53, STC1, RUNX1, TUBB3, NFYA, PRDM1, EED, CD1D, LEO1
